Organism: Sus scrofa
Source: Gene Ontology annotations
Aspect: molecular function
Evidence codes: IBA biological aspect of ancestor

Genes annotated directly: enables, IBA (4):
- GLRA1 (glycine receptor alpha 1)
- GLRA2 (glycine receptor alpha 2)
- GLRA3 (glycine receptor alpha 3)
- LOC100525376 (glycine receptor subunit alpha-4)

Further genes annotated to more specific terms (24):
- P2RX7 (purinergic receptor P2X 7)
- CHRNA3 (cholinergic receptor nicotinic alpha 3 subunit)
- CHRNA4 (cholinergic receptor nicotinic alpha 4 subunit)
- CHRNA1 (cholinergic receptor nicotinic alpha 1 subunit)
- CHRNB2 (cholinergic receptor nicotinic beta 2 subunit)
- P2RX5 (purinergic receptor P2X 5)
- GRIK2 (glutamate ionotropic receptor kainate type subunit 2)
- CHRNA5 (cholinergic receptor nicotinic alpha 5 subunit)
- P2RX2 (purinergic receptor P2X 2)
- CHRNA7 (cholinergic receptor nicotinic alpha 7 subunit)
- LOC100512810 (acetylcholine receptor subunit epsilon)
- P2RX6 (purinergic receptor P2X 6)
- GLRB (glycine receptor beta)
- CHRNB1 (cholinergic receptor nicotinic beta 1 subunit)
- CHRNA10 (cholinergic receptor nicotinic alpha 10 subunit)
- CHRNA2 (cholinergic receptor nicotinic alpha 2 subunit)
- CHRNA6 (cholinergic receptor nicotinic alpha 6 subunit)
- CHRNG (cholinergic receptor nicotinic gamma subunit)
- P2RX4 (purinergic receptor P2X 4)
- P2RX1 (purinergic receptor P2X 1)
- P2RX3 (purinergic receptor P2X 3)
- CHRND (cholinergic receptor nicotinic delta subunit)
- CHRNA9 (cholinergic receptor nicotinic alpha 9 subunit)
- CHRNB3 (cholinergic receptor nicotinic beta 3 subunit)

GO term: excitatory extracellular ligand-gated monoatomic ion channel activity
Enables the transmembrane transfer of an ion by a channel that opens when a specific extracellular ligand has been bound by the channel complex or one of its constituent parts, where channel opening contributes to an increase in membrane potential.
Identifier: GO:0005231
Parent terms: is a extracellular ligand-gated monoatomic ion channel activity
Child terms with annotated genes: extracellularly ATP-gated monoatomic cation channel activity (7); extracellularly glutamate-gated ion channel activity (1); extracellularly glycine-gated ion channel activity (5); acetylcholine-gated monoatomic cation-selective channel activity (15)
